12791645-Table4
Homo sapiens, Harmonizome dataset GeneSigDB Published Gene Signatures

Study: PMID:12791645
Link: http://genesigdb.org/genesigdb/signaturedetail.jsp?signatureId=12791645-Table4
Set type: PubMedID
Association: gene-PubMedID associations by PubMedID of publication reporting gene signature
Measurement: association by data aggregation

Genes (45):
ACP5, ACTA2, AMPH, ARHGEF2, CCN2, CD81, CD86, CEACAM1, COL1A2, COL6A3, CX3CR1, CYBB, DUSP1, DUSP4, DUSP6, ETV1, FOS, FSCN1, GJA1, IGFBP3, IGFBP7, IGHM, IL6, IQSEC1, MCC,
NCF1, NR4A2, NRAS, NUPR1, PLEC, POSTN, PRKACA, RASGRP2, RNASE6, RPS4Y1, SPARC, SULF1, SV2B, TBC1D9, TGFBI, TMSB4X, TPM1, TPM2, TRIM25, ZER1
